# catalytic complex

Organism: Homo sapiens
Source: Harmonizome dataset COMPARTMENTS Curated Protein Localization Evidence Scores
Set type: cellular component
Association: protein-cellular component associations by integrating evidence from manual literature curation
Measurement: association by literature curation

A protein complex which is capable of catalytic activity. (Gene Ontology, GO_1902494)

Genes (804):
TAF9, RBX1, TRRAP, TAF7, TAF6, TAF4, RUVBL1, RUVBL2, TAF12, TAF10, KAT2A, TADA3, SUPT3H, TAF5L, TAF1, MCRS1, HDAC2, WDR5, HCFC1, TAF9B, TAF2, TAF5, RBBP4, POLR2E, POLR2K,
POLR2H, POLR2F, POLR2L, CCNH, ACTB, MORF4, PPP1CA, KAT8, PPP1CB, RNF2, INO80C, GTF2H4, GTF2H1, GTF2H2, GTF2H3, ERCC2, KANSL1, WDR82, URI1, PPP1CC, PHF20, DDB1, MNAT1, ERCC3, DTL,
PPARGC1A, ACTL6A, RBBP7, POLR2D, POLR2I, POLR2B, POLR2G, MEAF6, POLR2C, POLR2A, MMS19, RBBP5, POLR2J, CUL7, CDK7, POLR1C, GLMN, POLR3D, POLR3E, POLR3B, POLR3C, POLR3A, PEX2, POLR3G, POLR3F,
CUL4A, GCOM1, TAF3, CTR9, RPRD1A, RPRD1B, OS9, CDC27, SPTLC1, POLR3H, CDC16, TBP, TAF8, MYO6, RECQL5, ELOB, ORMDL3, CDC23, LAS1L, RPRD2, RTF1, CDC26, ING3, MAX, LEO1,
TBPL1, SKP1, CUL4B, E2F6, CRBN, UBE2S, TRPC4AP, UBE2C, TAF11, SENP3, RPAP2, CDC73, OGT, ANAPC5, KAT5, POLR3GL, MGA, FBXW5, TEX10, PAF1, BACC1, ANAPC13, CHD8, KMT2A, ANAPC10,
ASB4, ANAPC7, SKIC8, ANAPC4, ANAPC15, TAF13, EPC1, ERCC8, ANAPC11, PELP1, ANAPC1, ANAPC2, ANAPC16, PRPF31, CUL2, KAT2B, TAF6L, HDAC1, POLE4, POLE3, FBXW8, GTF2A2, ELP4, INTS11, GTF2F1,
VCP, AMFR, ELP3, INTS10, INTS12, GTF2A1, DDB2, INTS9, INTS4, INTS8, BUB1B, INTS5, INTS6, INTS7, CSNK2A1, ELP1, INTS1, INTS2, INTS3, DERL1, KMT2E, RNF7, SINHCAF, NDUFA10, SUPT7L,
USP33, NAA15, DCAF12, FBXO44, BARD1, FBXO6, FBXO9, SPTLC3, NDUFA3, SPTLC2, NDUFAF1, FBXW7, NDUFA2, NDUFA5, COXFA4, NDUFA8, NDUFA9, TNFAIP1, NDUFA7, CCNF, NDUFV2, NDUFA6, NDUFA1, SPTSSB, EZH1,
ENC1, SPOPL, BRPF3, ZER1, BRPF1, POLR1D, FBXL15, CXXC1, NDUFS1, NDUFS2, EZH2, NDUFB9, SPTSSA, KEAP1, NDUFB1, NDUFB2, NDUFB3, NDUFB4, NDUFB5, STK38, NDUFB6, NDUFB7, NDUFB8, NDUFS3, GAN,
DCAF16, ATXN7L3, DCAF17, DMAP1, DCAF10, EP400, DCAF11, NAA11, DCAF13, SETD1B, SETD1A, KLHL25, KLHL21, NDUFS4, SUZ12, DPY30, NDUFS5, YEATS4, NDUFS6, NDUFS7, BRCA1, NDUFS8, KLHL22, KLHL20, FBXO4,
USP22, ING2, KLHL9, KLHL8, KLHL3, KLHL7, SPOP, TADA2A, KLHL41, KLHL42, DCAF8, NDUFAB1, NDUFC2, BTRC, ENY2, BRD1, BRD8, FBXW11, NAA38, NAA35, NAA30, NDUFC1, DCAF4, DCAF5, KLHL13,
KLHL12, COMMD1, ASXL2, ASH2L, NDUFB11, FBXO17, NDUFB10, PHF12, KCTD13, USP47, DCAF6, DCAF7, TADA1, FBXO27, AEBP2, NDUFV3, NDUFV1, EED, KAT6B, FBXL19, ING5, SAP130, FBXL5, NDUFA11, KAT6A,
FBXL3, NDUFA12, FBXO31, SKP2, NDUFA13, CUL5, CUL1, CUL3, SIN3A, SGF29, HDAC9, FBXO25, FBXL7, NAA10, CCNK, KCTD10, POLR1E, CDK13, CDK12, ODAD1, TENT2, POLR3K, POLR1H, SDHA, SDHC,
SDHD, NAA16, ELP2, FBXO2, POLR1F, KLHL2, SUDS3, SDHB, PPP1R9B, INO80, DNAH3, SHARPIN, DYNLL1, CAND1, TFPT, DYNLT3, PRMT5, PPP3CB, CHRAC1, DPM3, BABAM2, RNF31, CDK14, CYCS, UBE2A,
CNEP1R1, BCCIP, MAD2L2, SHOC2, PPP3CA, CHD4, BAGE3, PIK3CA, CRCP, PIK3CG, SNRPD1, SNRPD2, KMT2B, DLAT, SNX4, SNRPD3, KDM6A, INO80E, DNAH7, WDR77, ACTR5, FNTA, PPP2R2A, INO80B, PPP4C,
ACTR8, NCOA6, PAXIP1, DYNC1H1, PPP2R2C, CUL9, UBE2B, PPP2R3A, MTA2, YY1, DPM2, MSL1, TADA2B, TPR, CLNS1A, NFRKB, MSL2, SUPT20H, DYNC1LI1, UCHL5, PPP4R2, SNRPN, NTRK1, POLE2, PAGR1,
RNF20, CCNT1, POLD3, BMI1, CCNY, POLE, DNAH17, PPP2R1A, REV3L, CDK9, CTDNEP1, SNRPB, DNAH8, MSL3, SNRPG, SNRPE, GATAD2A, RBCK1, RNF40, PPP2R5C, TOX4, DNAH1, PPP3R1, ZNF768, BRCC3,
MEN1, PPP2R5A, DPM1, PPP1R12A, SNRPF, PPP2CA, PPP2CB, DNAH2, PRKACA, CBX5, KAT14, PTPA, ATG3, MBD3, IKBKG, GTF2F2, PLN, DYNC1LI2, PPP2R3B, DYNC1I1, PDK2, MBIP, SEM1, CCNC, PPP2R2D,
CHD3, DR1, DYNLT1, PIK3R6, DYNLRB1, DYNLRB2, PIK3R5, MAP3K7, GTF2A1L, POLR1G, PIK3R1, GTF2E2, ERCC1, ERCC4, TAF7L, CHD5, PPP4R1, TAF4B, DNAI2, TAF1L, POLR1A, DNALI1, DBT, BCS1L, YEATS2,
PPP1R10, BCKDHA, JARID2, EPC2, NEURL2, NEXMIF, TRMT61B, PHF19, ASB2, MTF2, BCKDHB, TRMT61A, POLD1, FBXO15, PRKAR2A, PRKAR1A, BCKDK, DYNC2LI1, RING1, PPP4R4, RNF11, PFKFB1, PHF21A, PFKM, PIGS,
PIGT, PIGU, DYRK2, AKAP4, TRAF7, ACVR1, CHM, PGGT1B, ATP1A3, ATP1A4, FBXO24, PRPS1, IKBKB, PFKL, ABCA2, CHURC1, FBXO21, P4HB, UBE2E1, KANSL2, KANSL3, MAT2B, ABAT, CASP10, PRKAR1B,
ABCD4, PHC1, PHC3, PHC2, TICAM1, PEDS1-UBE2V1, CLP1, PRKN, ARIH1, GNG5, MTOR, ZNF217, ING4, GNA15, PRKACB, BRAP, HDAC3, HDAC5, GNB1, HDAC6, HDAC8, HDAC11, PEDS1, HDAC10, UBE2L3,
HINT1, CDK4, CDK2, PIK3CD, CBX2, GNGT2, JADE1, JADE2, PHKG2, JADE3, CHUK, RIPK1, TSPAN17, PDHA1, FBXO11, PRKAB2, WWP1, DCUN1D1, FBXO10, SPCS1, GNAT2, KAT7, STUB1, FBXW4, SAP30,
UBE4B, PCGF6, UBE2N, PCGF2, FBXO7, FBXO8, SMURF2, LMO7, ABCB6, CASP8, PDHB, RNF168, CBX8, NCF4, FADD, ACVR1C, NCF1, GNAS, NCF1C, CCND2, ERC1, GPAA1, CFLAR, RCHY1, RNF8,
CBX4, GPR37, OSTC, CCND1, ZNF335, CYBA, STT3B, RNF144B, CYBB, CBX7, UBE2D1, SUCLG2, GNG3, UBE2D2, PYCARD, SUCLG1, MAGT1, SUGT1, ATP12A, CCND3, CDK5, RABGGTB, CDK5R2, RPN2, RPN1,
POLD2, PPP2R2B, CBLL1, WWP2, ITPR1, SALL1, RABGGTA, ABCB8, CDK6, BRD4, STT3A, MAT2A, PHKA2, DAD1, NOXA1, OTULIN, DYNC1I2, HDAC4, NOX1, PPP1R15B, ATP1B2, FBXL4, ATP1B3, MRGBP, CDK5R1,
PPP1R3B, ATP1B1, DDOST, ZZZ3, ABCA7, UQCRFS1, MTA1, UQCRB, PRKAG2, PRKAG1, SAP18, PIGK, CACUL1, FXYD2, TOPORS, UQCRC1, UQCRC2, POLG, GNB2, GOLGA7, TRIM40, DNAH5, DNAH6, UQCRH, ATP1A2,
PPP2R5D, UQCR10, PYDC1, ABCF2, CDKN1A, GCSH, TUSC3, AGL, UBE4A, PPP4R3B, PPP4R3A, PRKAA1, ZDHHC9, PPP2R5E, PPP2R5B, NOXO1, NCF2, CHML, ATP1A1, ENG, ASB14, DYNC2H1, DYNLL2, NEDD4, GNAQ,
GNAZ, DYNLT2, GNAL, DNAL4, DCTN1, DCTN2, UBA2, ATG13, ULK2, ULK3, IRS1, GNAT3, GNAT1, PIK3C3, GNA14, GNA12, GNA13, GNA11, TGFBR2, TGFBR1, INSR, DNAH11, GNAI2, GNAI3, GNAI1,
GNG2, PIK3C2G, GNAO1, TRAF2, FXYD1, ULK1, PIK3C2B, DNAH9, PIK3C2A, PIK3CB, DNAH14, DNAH10, DNAH12, DNAI1, PRPSAP2, PRPSAP1, RGS6, GNG10, GNG11, GNGT1, RAPGEF3, RIPK3, PRKAR2B, ENO4, SPCS2,
SPCS3, ENO3, ATP1B4, TSEN2, SATB2, ENO1, CCNE1, GNG13, PHKG1, GPD1L, GNG12, CREBBP, EP300, DLST, RGS7, UBR1, GTF2H2C, RGS11, RERE, PRKAG3, PHKB, HDAC7, GPD1, UBR2, MIB2,
TSEN34, GNG4, GNG7, VAC14, MBD2, PIK3R3, PIK3R2, OGDH, GPD2, NOX4, NRIP1, P4HA1, ENO2, P4HA2, ATP4B, PRKAB1, GTF2H5, RGS9, KANSL1L, KRTCAP2, NOX3, GCLC, GCLM, RAPGEF4, EEA1,
DNHD1, PRPS2, FBXL12, GNG8
